Relations of Homo sapiens PAK6 in MSigDB transcription factor motif sets, through Pathway Commons

PAK6 has its expression controlled by AHR; ATF3; ATF4; CEBPD; FOXO4; GFI1; JUN; KLF12; MAZ; MEF2A; MIF; MYOG; NFE2; POU2F1; REPIN1; RFX1; RXRA; SP1; TBP; TCF3; TFAP4; ZEB1.